Organism: Homo sapiens
Source: ChEA3 tissue library, innate immunity
Content: genes co-expressed with the factor in samples of this tissue

Co-expressed genes (300):
CDC42BPB, AP2B1, MAP4, PNMA1, ACBD5, DAG1, GNB1, FAM168A, RAB6A, MSL1, HNRNPUL2-BSCL2, EXD2, USP22, FAM219A, ABCA3, SYT11, PIP4K2B, PCGF2, LLGL1, TMCC1, TNIK, ARHGAP35, DYNC1LI2, IFT140, DHX40,
KAZN, PAM, PRKAB2, CBX1, SEPTIN11, KIF3C, PJA1, CLSTN1, UACA, TCAF1, ZNF664, PJA2, POU3F3, C22orf46P, MYH10, GOLM1, BCL9, SDK1, CASTOR3P, GOLGA2P7, PAFAH1B1, FKBP9, CLCN3, SPECC1L, PCDHB2,
SGCB, RAB6B, GOLGA2P10, SALL2, RAB11FIP3, PTPRA, HTATSF1, IDS, GPRASP2, GSK3B, IGDCC4, L1CAM, SMARCC2, ARHGEF25, FEZ1, PGAP4, FGF11, AMOTL1, PCDHGB6, ZIC4, ROBO1, PTPN11, CRB2, RTL6, AGAP1,
CRMP1, PRRC2B, MEGF8, CHST3, BBS2, B4GAT1, FAM171A1, CDC42BPA, TRIM9, RCN1, NES, KIF3A, PFN2, DENND2B, DENND2A, MEX3A, VANGL2, ADGRL2, DCTN1, CTNND2, STK36, KIF1A, PAX3, EFNB3, ZIC1,
CDH2, DZIP1, ARMCX3, PCDHGB4, CORO2B, CLIP3, MAP9, AKT3, DPYSL4, ANK2, PTPRF, KIF5A, DLG5, NDFIP1, CNOT12, PLXNA2, DBN1, KIFAP3, DYNC1H1, MAP6, TMEM132C, GRIA1, RBFOX2, NEO1, B3GALNT1,
ENAH, EFNB2, CASK, CASC3, ZNF536, NRCAM, FNBP1L, GPRASP1, IGSF3, ANTXR1, UNC13A, SPTBN1, ADD1, KLC1, PCDHGB7, NMNAT2, SLAIN1, ZNF423, ZFYVE9, ST8SIA2, DAB2IP, PDE9A, MID1, ABL1, PDZRN3,
NINL, ANKRD50, ZFTA, NCKAP1, DPYSL5, TJP1, SV2A, SOX1, STOX2, ZNF521, SPARC, RP5-1187M17.10, PTPN21, MLLT11, TUBB2B, FHL1, PNMA2, SEMA6A, MN1, SMARCA1, FMN2, ITSN1, CACNG4, TMEM132D, ELMOD1,
MPP2, APP, TP53BP1, CAP2, PRICKLE2, CNN3, DAB1, SEPTIN2, MDK, KIAA1549L, GPM6B, SPIN1, DYNLL2, LYPD1, DDR1, ZNF853, SOX2, SEPTIN3, MAPK10, MORN4, DCLK2, CPE, TENM2, RUFY3, PTPRD,
SPTBN2, WNT3, AUTS2, PCDH7, RCOR2, C1orf226, KIF21A, ENO2, DDAH1, NDRG4, MAGEF1, MBOAT2, C14orf132, MMP15, ZIC2, WASF3, CADM3, NYAP1, SOBP, PCDHB10, GTF2IP4, SCRN1, RFX4, COL1A2, CASD1,
ZMYND11, KCNQ2, CBY1, GRIK5, NAP1L3, TTC3, ADGRB3, APBA2, ADGRB2, PCDHB5, SGCE, NOS1AP, SLC35F1, NLGN4X, LRP4, CNTNAP2, AFDN, B4GALNT4, NCAM2, EGLN1, TCEAL4, DPYSL3, HABP4, PPFIA2, DPP10,
ZNF354C, RCN2, PNMA8A, TENM3, JPH4, MPDZ, BTRC, EN1, SNX7, ZNF532, NADK2, KIAA0408, DCLK1, APLP1, CXADR, MEGF10, SORBS1, KIF5C, MAGED4B, PPP1R3C, DLG3, MAP1B, TRIM2, TFAP2B, RGMB,
RP11-382A20.3, RND2, SNAP91, CRISPLD1, LSM14B, SOX9, PLCG1, GPRC5B, HSDL1, IRX2, CPLX2, POU3F2, LRRN1, TAGLN3, TMEM178B, ABI2, CELSR2, FIBIN, LDB2, GFOD3P, RP3-403A15.5, RNF20, CACHD1, KIAA1549, JAM2

Transcription factor: NFE2L1 (NFE2 like bZIP transcription factor 1)
